# interchromatin granule

Organism: Homo sapiens
Source: Harmonizome dataset GO Cellular Component Annotations 2015
Set type: cellular component

A class of nuclear body measuring 20-25 nm in diameter and distributed throughout the interchromatin space, linked together by thin fibrils. They are believed to be storage centers for various snRNAs, snRNPs, serine/arginine-rich proteins and RNA polymerase II. A typical mammalian cell contains 25-50 clusters of interchromatin granules. Interchromatin granule clusters do not contain the heterogeneous nuclear RNA-binding proteins (hnRNPs). (Gene Ontology, GO_0035061)

Genes (1):
TARDBP

Link: http://amigo.geneontology.org/amigo/term/GO:0035061
